# guanosine phosphorylase activity

Organism: Rattus norvegicus
Source: Gene Ontology annotations
Aspect: molecular function
Evidence codes: IEA electronic annotation; ISO sequence orthology; ISS sequence or structural similarity

Catalysis of the reaction: guanosine + phosphate = alpha-D-ribose 1-phosphate + guanine.

Genes annotated directly (2):
- Lacc1 (laccase domain containing 1): enables, ISO
- Pnp (purine nucleoside phosphorylase): enables, ISS; IEA; ISO

Identifier: GO:0047975
Parent terms: is a purine-nucleoside phosphorylase activity
